# kinase binding (GO:0019900)

Organism: Homo sapiens
Source: miEAA, GO Annotations indirect mature

microRNAs (1194):
hsa-miR-646, hsa-miR-3133, hsa-miR-299-3p, hsa-miR-4695-5p, hsa-miR-4482-3p, hsa-miR-30b-5p, hsa-miR-5572, hsa-miR-3612, hsa-miR-31-5p, hsa-miR-570-3p, hsa-miR-196b-3p, hsa-miR-6846-5p, hsa-miR-3941, hsa-miR-8069, hsa-miR-6890-3p, hsa-miR-99b-3p, hsa-miR-4430, hsa-miR-1913, hsa-miR-185-3p, hsa-miR-922, hsa-miR-567, hsa-miR-320d, hsa-miR-6762-5p, hsa-miR-7109-5p, hsa-miR-4749-3p,
hsa-miR-4283, hsa-let-7b-5p, hsa-miR-4726-3p, hsa-miR-4641, hsa-miR-7515, hsa-miR-6799-5p, hsa-miR-125a-5p, hsa-miR-450a-1-3p, hsa-miR-6842-5p, hsa-miR-6129, hsa-miR-1252-5p, hsa-miR-7843-3p, hsa-miR-888-5p, hsa-miR-196b-5p, hsa-miR-33a-5p, hsa-miR-6780a-5p, hsa-miR-483-3p, hsa-miR-6795-5p, hsa-miR-619-5p, hsa-miR-512-5p, hsa-miR-548ao-5p, hsa-miR-5692b, hsa-miR-596, hsa-miR-4707-3p, hsa-miR-2054,
hsa-miR-4692, hsa-miR-186-5p, hsa-miR-891a-3p, hsa-miR-4677-3p, hsa-miR-491-5p, hsa-miR-4436b-3p, hsa-miR-504-5p, hsa-miR-509-3-5p, hsa-miR-5006-5p, hsa-miR-4648, hsa-miR-4766-5p, hsa-miR-6740-3p, hsa-miR-450b-3p, hsa-miR-339-5p, hsa-miR-1301-3p, hsa-miR-6131, hsa-miR-665, hsa-miR-876-5p, hsa-miR-510-3p, hsa-miR-367-5p, hsa-miR-5703, hsa-miR-6779-5p, hsa-miR-8087, hsa-miR-1247-3p, hsa-miR-4533,
hsa-miR-1207-5p, hsa-miR-4731-5p, hsa-miR-588, hsa-miR-4298, hsa-miR-15a-5p, hsa-miR-4786-3p, hsa-miR-503-5p, hsa-miR-1343-5p, hsa-miR-4271, hsa-miR-6798-5p, hsa-miR-3688-3p, hsa-miR-3675-3p, hsa-miR-190a-3p, hsa-miR-4693-3p, hsa-miR-6732-3p, hsa-miR-34a-3p, hsa-miR-216b-3p, hsa-miR-6874-5p, hsa-miR-6827-5p, hsa-miR-4722-3p, hsa-miR-6837-5p, hsa-miR-744-5p, hsa-miR-6504-3p, hsa-miR-4434, hsa-miR-5583-5p,
hsa-miR-342-3p, hsa-miR-3619-5p, hsa-miR-217-5p, hsa-miR-128-2-5p, hsa-miR-7154-3p, hsa-miR-19b-3p, hsa-miR-6837-3p, hsa-miR-519e-5p, hsa-miR-3944-5p, hsa-miR-578, hsa-miR-4717-5p, hsa-miR-4765, hsa-miR-6756-3p, hsa-miR-6086, hsa-miR-6512-5p, hsa-miR-6873-3p, hsa-miR-3606-3p, hsa-miR-624-3p, hsa-miR-211-3p, hsa-miR-512-3p, hsa-miR-106b-5p, hsa-miR-498-5p, hsa-miR-4644, hsa-miR-194-3p, hsa-miR-93-3p,
hsa-miR-1304-3p, hsa-miR-4743-3p, hsa-miR-95-5p, hsa-miR-6782-3p, hsa-miR-4463, hsa-miR-3152-5p, hsa-miR-300, hsa-miR-21-5p, hsa-miR-3180-5p, hsa-miR-1229-5p, hsa-miR-4790-5p, hsa-miR-6790-3p, hsa-miR-4488, hsa-miR-6752-5p, hsa-miR-93-5p, hsa-miR-6792-3p, hsa-miR-6852-3p, hsa-miR-1184, hsa-miR-877-3p, hsa-miR-582-5p, hsa-miR-128-1-5p, hsa-miR-3192-3p, hsa-miR-3609, hsa-miR-34b-3p, hsa-miR-505-5p,
hsa-miR-8086, hsa-miR-5004-3p, hsa-miR-4319, hsa-miR-378d, hsa-miR-193a-3p, hsa-miR-20a-5p, hsa-miR-515-5p, hsa-miR-455-3p, hsa-miR-6780b-5p, hsa-miR-4711-3p, hsa-miR-3165, hsa-miR-30c-2-3p, hsa-miR-3943, hsa-miR-5699-5p, hsa-miR-7108-5p, hsa-miR-6769b-5p, hsa-miR-620, hsa-miR-210-3p, hsa-miR-497-5p, hsa-miR-633, hsa-miR-4524a-3p, hsa-miR-3120-3p, hsa-miR-6128, hsa-let-7d-5p, hsa-miR-204-5p,
hsa-miR-3942-3p, hsa-miR-200b-3p, hsa-miR-302d-3p, hsa-miR-6829-3p, hsa-miR-4324, hsa-miR-371a-5p, hsa-miR-3121-5p, hsa-miR-3613-3p, hsa-miR-7113-5p, hsa-miR-10a-5p, hsa-miR-4428, hsa-miR-4500, hsa-miR-4447, hsa-miR-769-5p, hsa-miR-7843-5p, hsa-miR-7854-3p, hsa-miR-4723-3p, hsa-miR-6892-3p, hsa-miR-1229-3p, hsa-miR-1302, hsa-miR-296-3p, hsa-miR-4458, hsa-miR-5186, hsa-miR-6793-5p, hsa-miR-3127-3p,
hsa-miR-92a-3p, hsa-miR-329-3p, hsa-let-7c-3p, hsa-miR-6804-5p, hsa-miR-6769b-3p, hsa-miR-520c-3p, hsa-miR-4492, hsa-miR-1207-3p, hsa-miR-1269a, hsa-miR-6793-3p, hsa-miR-5692a, hsa-miR-3178, hsa-miR-34c-3p, hsa-miR-519c-3p, hsa-miR-6742-5p, hsa-miR-6722-5p, hsa-miR-3074-3p, hsa-miR-6880-5p, hsa-miR-6754-5p, hsa-miR-548ar-3p, hsa-miR-3972, hsa-miR-146b-5p, hsa-miR-5699-3p, hsa-miR-500b-3p, hsa-miR-133b,
hsa-miR-1225-3p, hsa-miR-675-5p, hsa-miR-370-3p, hsa-miR-1292-5p, hsa-miR-3919, hsa-miR-548av-3p, hsa-miR-3187-3p, hsa-miR-6797-3p, hsa-miR-4433b-3p, hsa-miR-6771-3p, hsa-miR-4703-5p, hsa-miR-6748-5p, hsa-miR-1228-3p, hsa-miR-552-5p, hsa-miR-214-5p, hsa-miR-6856-3p, hsa-miR-6870-5p, hsa-miR-1910-3p, hsa-miR-548l, hsa-miR-892a, hsa-miR-4429, hsa-miR-1224-3p, hsa-miR-6845-5p, hsa-miR-16-5p, hsa-miR-8084,
hsa-miR-4755-3p, hsa-miR-6806-5p, hsa-miR-6810-5p, hsa-miR-221-3p, hsa-miR-6077, hsa-miR-4724-5p, hsa-miR-7110-3p, hsa-miR-5690, hsa-miR-2276-5p, hsa-miR-4747-5p, hsa-miR-766-3p, hsa-miR-449a, hsa-miR-4496, hsa-miR-4728-5p, hsa-miR-7977, hsa-miR-449b-3p, hsa-miR-3144-5p, hsa-miR-96-5p, hsa-miR-4477b, hsa-miR-107, hsa-miR-610, hsa-miR-3672, hsa-miR-4781-3p, hsa-miR-4802-3p, hsa-miR-548e-3p,
hsa-miR-4795-3p, hsa-miR-548ah-3p, hsa-miR-138-5p, hsa-miR-1260a, hsa-miR-7-2-3p, hsa-miR-2277-3p, hsa-miR-4740-5p, hsa-miR-423-5p, hsa-miR-3929, hsa-miR-4769-5p, hsa-miR-4652-5p, hsa-let-7a-5p, hsa-miR-4701-5p, hsa-miR-6805-5p, hsa-miR-5195-5p, hsa-miR-5588-3p, hsa-miR-4642, hsa-miR-208a-3p, hsa-miR-506-5p, hsa-miR-214-3p, hsa-miR-126-5p, hsa-miR-3658, hsa-miR-1284, hsa-miR-338-5p, hsa-miR-135b-5p,
hsa-miR-1468-3p, hsa-miR-6722-3p, hsa-miR-4657, hsa-miR-7159-3p, hsa-miR-3140-3p, hsa-miR-6838-5p, hsa-miR-493-3p, hsa-miR-548aj-5p, hsa-miR-150-5p, hsa-miR-183-3p, hsa-miR-524-5p, hsa-miR-548f-5p, hsa-miR-374a-5p, hsa-miR-4727-3p, hsa-miR-6732-5p, hsa-miR-615-5p, hsa-miR-1224-5p, hsa-miR-3191-3p, hsa-miR-4418, hsa-miR-8062, hsa-miR-3973, hsa-miR-4735-3p, hsa-miR-577, hsa-miR-3180, hsa-miR-4269,
hsa-miR-6809-3p, hsa-miR-2467-5p, hsa-miR-4530, hsa-miR-3196, hsa-miR-631, hsa-miR-4680-5p, hsa-miR-5001-5p, hsa-miR-372-3p, hsa-miR-6888-5p, hsa-miR-6726-5p, hsa-miR-6876-3p, hsa-miR-4776-3p, hsa-miR-6792-5p, hsa-miR-8070, hsa-miR-362-3p, hsa-miR-548aq-3p, hsa-miR-2355-5p, hsa-miR-20b-3p, hsa-miR-562, hsa-miR-887-5p, hsa-miR-6874-3p, hsa-miR-374a-3p, hsa-miR-6810-3p, hsa-miR-6745, hsa-miR-6756-5p,
hsa-miR-5681a, hsa-miR-302d-5p, hsa-miR-15b-5p, hsa-miR-5698, hsa-miR-3692-3p, hsa-miR-576-5p, hsa-miR-3192-5p, hsa-miR-8065, hsa-miR-324-5p, hsa-miR-4477a, hsa-miR-6889-5p, hsa-miR-5047, hsa-miR-92a-1-5p, hsa-miR-5590-5p, hsa-miR-1293, hsa-miR-432-3p, hsa-miR-451a, hsa-miR-153-3p, hsa-miR-6778-3p, hsa-let-7f-1-3p, hsa-miR-4255, hsa-miR-1258, hsa-miR-4318, hsa-miR-6736-3p, hsa-miR-4487,
hsa-miR-1238-5p, hsa-miR-6885-5p, hsa-miR-4666a-5p, hsa-miR-101-3p, hsa-miR-7853-5p, hsa-miR-5692c, hsa-miR-4737, hsa-miR-5693, hsa-miR-193b-5p, hsa-miR-3937, hsa-miR-193a-5p, hsa-miR-4632-5p, hsa-miR-6511a-5p, hsa-miR-3689a-3p, hsa-miR-3665, hsa-miR-4659a-5p, hsa-miR-222-3p, hsa-miR-15a-3p, hsa-miR-5591-5p, hsa-miR-6848-5p, hsa-miR-3180-3p, hsa-miR-520e-3p, hsa-miR-483-5p, hsa-miR-4436b-5p, hsa-miR-3934-5p,
hsa-miR-486-5p, hsa-miR-6873-5p, hsa-miR-7155-5p, hsa-miR-3975, hsa-miR-6781-5p, hsa-miR-4282, hsa-miR-4659b-3p, hsa-miR-6871-3p, hsa-miR-4706, hsa-miR-25-5p, hsa-miR-573, hsa-miR-522-3p, hsa-miR-6879-5p, hsa-miR-330-3p, hsa-miR-378a-3p, hsa-miR-4699-3p, hsa-miR-765, hsa-miR-337-3p, hsa-miR-4516, hsa-miR-3065-5p, hsa-miR-2113, hsa-miR-513a-3p, hsa-miR-548g-5p, hsa-miR-4472, hsa-miR-329-5p,
hsa-miR-3689b-3p, hsa-miR-6759-3p, hsa-miR-519a-3p, hsa-miR-30e-3p, hsa-miR-4760-3p, hsa-miR-548aa, hsa-miR-593-3p, hsa-miR-6811-3p, hsa-miR-2861, hsa-miR-6857-5p, hsa-miR-6089, hsa-miR-212-5p, hsa-miR-4667-3p, hsa-miR-6513-5p, hsa-miR-4485-5p, hsa-miR-7109-3p, hsa-miR-1269b, hsa-miR-3675-5p, hsa-miR-100-5p, hsa-miR-449b-5p, hsa-miR-4796-3p, hsa-miR-1236-3p, hsa-miR-510-5p, hsa-miR-4659a-3p, hsa-miR-4514,
hsa-miR-125b-5p, hsa-miR-377-5p, hsa-miR-23a-3p, hsa-miR-6751-3p, hsa-miR-4479, hsa-miR-338-3p, hsa-miR-4779, hsa-miR-302c-3p, hsa-miR-5006-3p, hsa-miR-767-5p, hsa-miR-6769a-5p, hsa-miR-4697-5p, hsa-miR-1237-5p, hsa-miR-182-5p, hsa-miR-6506-5p, hsa-miR-4693-5p, hsa-miR-4778-3p, hsa-miR-602, hsa-miR-5193, hsa-miR-215-5p, hsa-miR-4444, hsa-miR-3150a-3p, hsa-miR-23a-5p, hsa-miR-548ah-5p, hsa-miR-6893-5p,
hsa-miR-106a-5p, hsa-miR-16-1-3p, hsa-miR-7110-5p, hsa-miR-581, hsa-miR-6715b-5p, hsa-miR-373-3p, hsa-miR-6828-5p, hsa-miR-550a-3-5p, hsa-miR-205-3p, hsa-miR-3132, hsa-miR-4723-5p, hsa-miR-4698, hsa-miR-6127, hsa-miR-520b-3p, hsa-miR-30d-3p, hsa-miR-6786-3p, hsa-let-7f-5p, hsa-miR-1277-5p, hsa-miR-548ax, hsa-miR-6807-5p, hsa-miR-4263, hsa-miR-298, hsa-miR-6847-5p, hsa-miR-3606-5p, hsa-miR-4659b-5p,
hsa-miR-5001-3p, hsa-miR-550b-2-5p, hsa-miR-6891-3p, hsa-miR-6796-3p, hsa-miR-202-5p, hsa-miR-593-5p, hsa-miR-6500-5p, hsa-miR-4422, hsa-miR-4646-5p, hsa-miR-18a-3p, hsa-miR-3684, hsa-miR-3915, hsa-miR-200a-3p, hsa-miR-31-3p, hsa-miR-6832-5p, hsa-miR-6832-3p, hsa-miR-1267, hsa-miR-4284, hsa-miR-1199-5p, hsa-miR-331-3p, hsa-miR-374c-5p, hsa-miR-892b, hsa-miR-626, hsa-miR-6514-3p, hsa-miR-6856-5p,
hsa-miR-4315, hsa-miR-4700-3p, hsa-miR-10b-5p, hsa-miR-548v, hsa-miR-4786-5p, hsa-miR-6130, hsa-miR-5011-5p, hsa-miR-421, hsa-miR-513c-3p, hsa-miR-7150, hsa-miR-30e-5p, hsa-miR-6509-5p, hsa-miR-149-5p, hsa-miR-1539, hsa-miR-3154, hsa-miR-548as-3p, hsa-miR-7850-5p, hsa-miR-8485, hsa-miR-5787, hsa-miR-5003-5p, hsa-miR-4775, hsa-miR-365a-3p, hsa-miR-4503, hsa-miR-4279, hsa-miR-193b-3p,
hsa-miR-519d-3p, hsa-miR-99a-3p, hsa-miR-199a-5p, hsa-miR-196a-5p, hsa-miR-302e, hsa-miR-548az-3p, hsa-miR-4489, hsa-miR-3195, hsa-miR-4515, hsa-miR-9-3p, hsa-miR-6778-5p, hsa-miR-6819-3p, hsa-miR-1290, hsa-miR-4716-3p, hsa-miR-4778-5p, hsa-miR-133a-3p, hsa-miR-4433a-3p, hsa-miR-4745-5p, hsa-miR-1914-5p, hsa-miR-7-5p, hsa-miR-378i, hsa-miR-34a-5p, hsa-miR-4295, hsa-miR-6884-5p, hsa-miR-501-3p,
hsa-miR-3936, hsa-miR-4753-3p, hsa-miR-4476, hsa-miR-4684-5p, hsa-miR-331-5p, hsa-miR-98-5p, hsa-miR-5681b, hsa-miR-1202, hsa-miR-7106-5p, hsa-miR-3144-3p, hsa-miR-6165, hsa-miR-1281, hsa-miR-6773-3p, hsa-miR-5196-5p, hsa-miR-192-5p, hsa-miR-203b-3p, hsa-miR-671-3p, hsa-miR-3152-3p, hsa-miR-105-5p, hsa-miR-4498, hsa-miR-484, hsa-miR-383-3p, hsa-miR-548g-3p, hsa-miR-3661, hsa-miR-6830-3p,
hsa-miR-4678, hsa-miR-4721, hsa-miR-4671-3p, hsa-miR-548at-3p, hsa-miR-103a-3p, hsa-miR-137-3p, hsa-miR-4633-3p, hsa-miR-324-3p, hsa-miR-4691-5p, hsa-miR-378b, hsa-miR-6078, hsa-miR-6849-3p, hsa-miR-520a-5p, hsa-miR-3119, hsa-miR-7-1-3p, hsa-miR-4300, hsa-miR-3614-5p, hsa-miR-6891-5p, hsa-miR-216a-3p, hsa-miR-502-5p, hsa-miR-17-3p, hsa-miR-5697, hsa-miR-6777-5p, hsa-miR-6765-3p, hsa-miR-613,
hsa-miR-3145-5p, hsa-miR-3179, hsa-miR-652-3p, hsa-miR-2277-5p, hsa-miR-340-3p, hsa-miR-6513-3p, hsa-miR-3130-3p, hsa-miR-3622b-5p, hsa-miR-422a, hsa-miR-761, hsa-miR-6766-5p, hsa-miR-6884-3p, hsa-miR-29b-3p, hsa-miR-1266-3p, hsa-miR-378c, hsa-miR-3141, hsa-miR-3129-3p, hsa-miR-326, hsa-miR-3692-5p, hsa-miR-519d-5p, hsa-miR-378f, hsa-miR-206, hsa-miR-1915-3p, hsa-miR-494-3p, hsa-miR-4441,
hsa-miR-2681-5p, hsa-miR-520d-5p, hsa-miR-200a-5p, hsa-miR-8059, hsa-miR-130a-3p, hsa-miR-6867-5p, hsa-miR-542-5p, hsa-miR-4529-5p, hsa-miR-152-5p, hsa-miR-4480, hsa-miR-3680-3p, hsa-miR-6776-3p, hsa-miR-4267, hsa-miR-183-5p, hsa-miR-499a-5p, hsa-miR-3910, hsa-miR-6785-5p, hsa-miR-6866-5p, hsa-miR-6836-3p, hsa-miR-4774-3p, hsa-miR-3161, hsa-miR-1178-5p, hsa-miR-1307-3p, hsa-miR-759, hsa-miR-141-3p,
hsa-miR-378e, hsa-miR-5695, hsa-miR-3188, hsa-miR-6076, hsa-miR-623, hsa-miR-1183, hsa-miR-640, hsa-miR-3065-3p, hsa-miR-488-3p, hsa-miR-6741-3p, hsa-miR-1470, hsa-miR-6885-3p, hsa-miR-122b-5p, hsa-miR-219a-5p, hsa-miR-545-5p, hsa-miR-181a-5p, hsa-miR-33b-5p, hsa-miR-6854-5p, hsa-miR-6090, hsa-miR-4421, hsa-let-7c-5p, hsa-miR-500a-5p, hsa-miR-340-5p, hsa-miR-6864-5p, hsa-miR-6833-3p,
hsa-miR-129-1-3p, hsa-miR-6502-3p, hsa-miR-24-1-5p, hsa-miR-5195-3p, hsa-miR-3194-3p, hsa-miR-506-3p, hsa-miR-23b-3p, hsa-miR-7844-5p, hsa-miR-4688, hsa-miR-136-5p, hsa-miR-1287-5p, hsa-miR-599, hsa-miR-3666, hsa-miR-1915-5p, hsa-miR-4524b-5p, hsa-miR-8071, hsa-miR-143-5p, hsa-miR-548am-3p, hsa-miR-4686, hsa-miR-6743-5p, hsa-miR-762, hsa-miR-4722-5p, hsa-miR-7162-3p, hsa-miR-2276-3p, hsa-miR-574-5p,
hsa-miR-6754-3p, hsa-miR-5192, hsa-miR-3686, hsa-miR-454-3p, hsa-miR-10b-3p, hsa-miR-30b-3p, hsa-miR-6769a-3p, hsa-miR-4320, hsa-miR-6134, hsa-miR-764, hsa-miR-4306, hsa-miR-6774-5p, hsa-miR-3151-3p, hsa-miR-4262, hsa-miR-3202, hsa-miR-2467-3p, hsa-miR-4510, hsa-miR-181b-5p, hsa-miR-650, hsa-miR-1976, hsa-miR-205-5p, hsa-miR-6764-5p, hsa-miR-3689c, hsa-let-7b-3p, hsa-miR-6797-5p,
hsa-miR-424-5p, hsa-miR-92a-2-5p, hsa-miR-6805-3p, hsa-miR-1288-3p, hsa-miR-335-5p, hsa-miR-6730-5p, hsa-miR-4478, hsa-miR-520d-3p, hsa-miR-548ap-3p, hsa-miR-637, hsa-miR-525-5p, hsa-miR-580-5p, hsa-miR-526b-3p, hsa-miR-6817-3p, hsa-miR-6821-3p, hsa-miR-511-5p, hsa-miR-302b-3p, hsa-miR-18b-5p, hsa-miR-99a-5p, hsa-miR-138-2-3p, hsa-miR-3616-3p, hsa-miR-605-3p, hsa-miR-5702, hsa-miR-548c-3p, hsa-miR-6791-3p,
hsa-miR-4799-5p, hsa-miR-6747-3p, hsa-miR-6879-3p, hsa-miR-17-5p, hsa-miR-4446-3p, hsa-miR-4742-5p, hsa-miR-381-5p, hsa-miR-4302, hsa-miR-149-3p, hsa-miR-4666a-3p, hsa-miR-548j-3p, hsa-miR-204-3p, hsa-miR-6516-5p, hsa-miR-29a-3p, hsa-miR-6734-3p, hsa-miR-106b-3p, hsa-miR-365b-3p, hsa-miR-4756-5p, hsa-miR-142-5p, hsa-miR-6795-3p, hsa-miR-1203, hsa-miR-142-3p, hsa-miR-4763-3p, hsa-miR-3149, hsa-miR-6750-3p,
hsa-miR-1321, hsa-miR-5584-3p, hsa-miR-3681-3p, hsa-miR-3674, hsa-miR-548t-3p, hsa-miR-6818-5p, hsa-miR-3976, hsa-miR-6887-5p, hsa-miR-27a-3p, hsa-miR-4310, hsa-miR-320c, hsa-miR-592, hsa-miR-6841-3p, hsa-miR-1273h-5p, hsa-miR-766-5p, hsa-miR-6720-5p, hsa-miR-513a-5p, hsa-miR-3135b, hsa-miR-412-3p, hsa-miR-3177-5p, hsa-let-7i-5p, hsa-miR-28-3p, hsa-miR-4649-5p, hsa-miR-3652, hsa-miR-297,
hsa-miR-6761-5p, hsa-miR-216a-5p, hsa-miR-4733-5p, hsa-miR-4270, hsa-miR-135a-5p, hsa-miR-425-5p, hsa-miR-509-5p, hsa-miR-574-3p, hsa-miR-6875-3p, hsa-miR-548aj-3p, hsa-miR-504-3p, hsa-miR-3167, hsa-miR-505-3p, hsa-miR-195-5p, hsa-miR-4793-3p, hsa-miR-4652-3p, hsa-miR-4474-3p, hsa-miR-7157-5p, hsa-miR-4790-3p, hsa-miR-19a-3p, hsa-miR-34b-5p, hsa-miR-6728-5p, hsa-miR-6512-3p, hsa-miR-450a-2-3p, hsa-miR-758-3p,
hsa-miR-7158-3p, hsa-miR-24-3p, hsa-miR-32-5p, hsa-miR-5093, hsa-miR-3913-5p, hsa-miR-208b-3p, hsa-miR-1257, hsa-miR-3200-3p, hsa-miR-7111-5p, hsa-miR-223-5p, hsa-miR-4491, hsa-miR-1295b-3p, hsa-miR-6758-5p, hsa-miR-3150b-3p, hsa-miR-6877-3p, hsa-miR-148b-3p, hsa-miR-6727-3p, hsa-miR-6721-5p, hsa-miR-6788-5p, hsa-miR-568, hsa-miR-1271-3p, hsa-miR-203a-3p, hsa-miR-4325, hsa-miR-4691-3p, hsa-miR-4725-3p,
hsa-miR-4651, hsa-miR-330-5p, hsa-miR-1200, hsa-miR-192-3p, hsa-miR-5701, hsa-miR-98-3p, hsa-miR-635, hsa-miR-6716-5p, hsa-miR-6079, hsa-miR-4784, hsa-let-7e-5p, hsa-miR-3926, hsa-miR-3168, hsa-miR-651-3p, hsa-miR-6510-5p, hsa-miR-30a-3p, hsa-miR-301b-3p, hsa-miR-361-3p, hsa-miR-548ay-3p, hsa-miR-6887-3p, hsa-miR-3622a-3p, hsa-miR-1193, hsa-miR-4685-5p, hsa-miR-4749-5p, hsa-miR-5691,
hsa-miR-520g-3p, hsa-miR-4483, hsa-miR-4748, hsa-miR-24-2-5p, hsa-miR-1227-5p, hsa-miR-130b-3p, hsa-miR-6801-3p, hsa-miR-218-5p, hsa-miR-124-3p, hsa-miR-6807-3p, hsa-miR-1260b, hsa-miR-607, hsa-miR-144-3p, hsa-miR-153-5p, hsa-miR-548x-5p, hsa-miR-4731-3p, hsa-miR-6735-5p, hsa-miR-4635, hsa-miR-561-5p, hsa-miR-634, hsa-miR-4756-3p, hsa-miR-3162-3p, hsa-miR-185-5p, hsa-miR-3127-5p, hsa-miR-4464,
hsa-miR-4801, hsa-miR-3184-5p, hsa-miR-6515-3p, hsa-miR-361-5p, hsa-miR-6741-5p, hsa-miR-215-3p, hsa-miR-548aw, hsa-miR-548az-5p, hsa-miR-18a-5p, hsa-miR-664b-5p, hsa-miR-5590-3p, hsa-miR-3942-5p, hsa-miR-7156-3p, hsa-let-7g-5p, hsa-miR-5010-3p, hsa-miR-6825-5p, hsa-miR-5680, hsa-miR-5589-5p, hsa-miR-1178-3p, hsa-miR-4457, hsa-miR-6073, hsa-miR-378a-5p, hsa-miR-211-5p, hsa-miR-125a-3p, hsa-miR-4739,
hsa-miR-6770-5p, hsa-miR-135b-3p, hsa-miR-133a-5p, hsa-miR-4789-5p, hsa-miR-885-5p, hsa-miR-7151-3p, hsa-miR-335-3p, hsa-miR-548x-3p, hsa-miR-4694-5p, hsa-miR-1305, hsa-miR-8085, hsa-miR-187-5p, hsa-miR-8089, hsa-miR-4654, hsa-miR-3622b-3p, hsa-miR-4755-5p, hsa-miR-1226-3p, hsa-miR-410-3p, hsa-miR-132-3p, hsa-miR-1185-1-3p, hsa-miR-4700-5p, hsa-miR-520a-3p, hsa-miR-128-3p, hsa-miR-4328, hsa-miR-1273h-3p,
hsa-miR-381-3p, hsa-miR-1909-3p, hsa-miR-212-3p, hsa-miR-4469, hsa-miR-27b-3p, hsa-miR-539-5p, hsa-miR-3163, hsa-miR-5580-3p, hsa-miR-5582-3p, hsa-miR-92b-3p, hsa-miR-3175, hsa-miR-548t-5p, hsa-miR-519b-3p, hsa-miR-4260, hsa-miR-6068, hsa-miR-4308, hsa-miR-146a-5p, hsa-miR-6499-3p, hsa-miR-653-5p, hsa-miR-1827, hsa-miR-148b-5p, hsa-miR-6763-5p, hsa-miR-3190-5p, hsa-miR-614, hsa-miR-615-3p,
hsa-miR-6864-3p, hsa-miR-590-3p, hsa-miR-4537, hsa-miR-935, hsa-miR-4662a-3p, hsa-miR-30c-1-3p, hsa-miR-26b-5p, hsa-miR-302b-5p, hsa-miR-1279, hsa-miR-4539, hsa-miR-3616-5p, hsa-miR-4712-3p, hsa-miR-224-3p, hsa-miR-6840-3p, hsa-miR-1-3p, hsa-let-7a-3p, hsa-miR-301a-3p, hsa-miR-548m, hsa-miR-4761-3p, hsa-miR-25-3p, hsa-miR-146b-3p, hsa-miR-3924, hsa-miR-1228-5p, hsa-miR-328-5p, hsa-miR-6814-5p,
hsa-miR-548a-3p, hsa-miR-485-5p, hsa-miR-1296-3p, hsa-miR-6133, hsa-miR-29c-3p, hsa-miR-3160-5p, hsa-miR-181c-5p, hsa-miR-6847-3p, hsa-miR-873-3p, hsa-miR-603, hsa-miR-129-5p, hsa-miR-6893-3p, hsa-miR-4470, hsa-miR-4471, hsa-miR-301a-5p, hsa-miR-550a-5p, hsa-miR-1185-2-3p, hsa-miR-3714, hsa-miR-920, hsa-miR-6071, hsa-miR-4768-3p, hsa-miR-139-3p, hsa-miR-641, hsa-miR-875-5p, hsa-miR-7851-3p,
hsa-miR-23b-5p, hsa-miR-4768-5p, hsa-miR-4258, hsa-miR-1306-5p, hsa-let-7g-3p, hsa-miR-1-5p, hsa-miR-6883-5p, hsa-miR-30d-5p, hsa-miR-6731-5p, hsa-miR-6845-3p, hsa-miR-6801-5p, hsa-miR-186-3p, hsa-miR-320a-3p, hsa-miR-6501-3p, hsa-miR-374c-3p, hsa-miR-520h, hsa-miR-548n, hsa-miR-642a-5p, hsa-miR-548s, hsa-miR-4505, hsa-miR-4438, hsa-miR-197-5p, hsa-miR-429, hsa-miR-3688-5p, hsa-let-7f-2-3p,
hsa-miR-608, hsa-miR-6876-5p, hsa-miR-5704, hsa-miR-34c-5p, hsa-miR-7849-3p, hsa-miR-375-3p, hsa-miR-1250-3p, hsa-miR-4736, hsa-miR-5089-5p, hsa-miR-4524a-5p, hsa-miR-4305, hsa-miR-452-3p, hsa-miR-191-3p, hsa-miR-19a-5p, hsa-miR-197-3p, hsa-miR-580-3p, hsa-miR-619-3p, hsa-miR-302a-3p, hsa-miR-3173-3p, hsa-miR-3938, hsa-miR-4649-3p, hsa-miR-3934-3p, hsa-miR-4486, hsa-miR-2110, hsa-miR-664b-3p,
hsa-miR-4531, hsa-miR-3909, hsa-miR-548f-3p, hsa-miR-20b-5p, hsa-miR-4667-5p, hsa-miR-3663-5p, hsa-miR-769-3p, hsa-miR-202-3p, hsa-miR-4435, hsa-miR-6072, hsa-miR-3117-5p, hsa-miR-126-3p, hsa-miR-1249-5p, hsa-miR-6729-5p, hsa-miR-130b-5p, hsa-miR-532-3p, hsa-miR-5582-5p, hsa-miR-1227-3p, hsa-miR-6844, hsa-miR-6787-3p, hsa-miR-6894-3p, hsa-miR-877-5p, hsa-miR-511-3p, hsa-miR-544b, hsa-miR-320b,
hsa-miR-4668-5p, hsa-miR-3183, hsa-miR-1233-5p, hsa-miR-363-5p, hsa-miR-544a, hsa-miR-1264, hsa-miR-32-3p, hsa-miR-501-5p, hsa-miR-134-3p, hsa-miR-4481, hsa-miR-30c-5p, hsa-miR-490-3p, hsa-miR-7160-3p, hsa-miR-30a-5p, hsa-miR-6878-5p, hsa-miR-127-5p, hsa-miR-939-5p, hsa-miR-590-5p, hsa-miR-1303, hsa-miR-4303, hsa-miR-658, hsa-miR-145-5p, hsa-miR-4252, hsa-miR-493-5p, hsa-miR-3907,
hsa-miR-5586-3p, hsa-miR-1182, hsa-miR-5683, hsa-miR-3158-5p, hsa-miR-6818-3p, hsa-miR-122-5p, hsa-miR-4751, hsa-miR-940, hsa-miR-3928-3p, hsa-miR-3690, hsa-miR-181d-5p, hsa-miR-155-5p, hsa-miR-6808-5p, hsa-miR-6794-5p, hsa-miR-200c-3p, hsa-miR-150-3p, hsa-miR-4762-3p, hsa-let-7a-2-3p, hsa-miR-4323, hsa-miR-3678-3p, hsa-miR-526b-5p, hsa-miR-3122, hsa-miR-148a-3p, hsa-miR-22-3p, hsa-miR-4257,
hsa-miR-27a-5p, hsa-miR-423-3p, hsa-miR-6816-5p, hsa-miR-4638-5p, hsa-miR-6895-3p, hsa-miR-9500, hsa-miR-378h, hsa-miR-655-3p, hsa-miR-6802-3p, hsa-miR-5585-5p, hsa-miR-6826-3p, hsa-miR-548ae-3p, hsa-miR-3617-5p, hsa-miR-4524b-3p, hsa-miR-643, hsa-miR-556-3p, hsa-miR-26a-5p, hsa-miR-502-3p, hsa-miR-4468
